Organism: Homo sapiens
Source: Enrichr library DisGeNET
Set type: genes associated with a disease
Resource: https://www.disgenet.org

Genes (42):
BGN FGFR2 SATB2 FTO TBX1 ALG3 TBCE AMER1 HYAL1 TBX22 KAT6B TGFBR2 RECQL4 BCOR IRF6 DHCR24 SLC39A13 TGFB3 EIF4A3 UBB SMS SPECC1L TGFBR1 SKIC3 KIF7
TXNL4A SIX1 GLI3 B4GALT7 EDN1 GRHL3 PIEZO2 TCTN3 HYLS1 SIX3 COL11A1 RNU4ATAC RPL5 BMP4 EYA1 TP63 CDH11

Set: Cleft uvula
